regulation of oogenesis
Drosophila melanogaster, Gene Ontology annotations

Any process that modulates the frequency, rate or extent of oogenesis.

Identifier: GO:1905879
Synonyms: regulation of ovum development
Parent terms: is a regulation of multicellular organismal process; is a regulation of cell development; is a regulation of reproductive process
Regulates: regulates oogenesis
Child terms with annotated genes: positive regulation of oogenesis (2)
Aspect: biological process
Evidence codes: IMP mutant phenotype

Genes annotated directly (1):
- Nup154 (Nucleoporin 154kD): involved in, IMP PMID:17277377; IMP PMID:17410542

Further genes annotated to more specific terms (2):
- Orcokinin (orcokinin)
- Mkrn1 (Makorin 1)
